Transcription factor: RAD21 (RAD21 cohesin complex component) (part 3 of 5)
Species: Homo sapiens
Database: TFLink, small- and large-scale evidence

Targets, continued:
ACO1, TRBV5-4, C1QL2, FOXL2, DAAM1, ZNF688, BCAR3, ZFAT, COL4A3, COPB1, CELF4, P4HA1, HNRNPC, DIPK1A, TIMM23B, FXYD7, IGFLR1, CMSS1, LASP1, DDX11, MUC20, SIGIRR, FAM184B, FAM187B, RPL30,
PAX4, SLC12A5, RPS29, NBPF3, CAMK1, SHB, SCAF8, HCN2, ZMYM5, IL17C, CORO2B, EFNB2, AP5B1, S100A7P3, NFYA, YAE1, TNFRSF8, UBXN2A, DENND11, DNHD1, TENM3, NOG, ATP2B3, RPAP3, SMIM8,
TMEM179B, MCM7, FAAP100, EPHA3, UCP2, KCNJ10, SNAP25, PRSS51, PVRIG, SLAIN2, TRABD, PSMB3, EPCIP, MTRF1L, EXOSC8, KCTD1, FAM234A, MSX2, ACSM5, RTF2, MOCS1, ATP5MF-PTCD1, CDV3, IL2RA, SLC6A12,
SESN3, COL25A1, ASIC1, RNF138, SCNM1, ADCYAP1, ANKRD40, PCGF2, CFAP96, FASTK, RTN4, RTL6, ZNF527, OR4K14, XRN1, CPLX1, SMIM28, BCOR, SLC50A1, NEU3, UNC13B, ADM5, NUP93, C17orf78, RESF1,
DMAC2L, AGAP3, SLC23A1, NBN, ARNT2, PAM16, BICDL2, LRRC25, RABL6, ZFHX2, ARFGAP1, YIPF2, CLDN1, NFIL3, EBP, VWA5B1, EXOSC7, MEAK7, ZNF665, TFPI, ILDR1, NEDD8, ABAT, GSTA2, CMTM1,
BLOC1S2, ARX, ZNF251, FRMD1, CHRM2, CAPN1, TRRAP, CYP2D7, GUCY1A2, ABCD1, CNN2, HEY1, NCMAP, ZDHHC2, ACP5, MFGE8, PTGR1, ABHD17C, CPQ, DCAF13, TPM3, APEX2, UHRF2, EOLA2, HCN1,
RAB44, TM4SF18, CNNM3, DDX20, GANAB, KHSRP, PDZD7, MUC21, ACTR3, PCDHA7, SLC6A1, C1orf50, TFE3, ACBD6, DRICH1, PHF13, SHLD3, RHBDF2, SSPN, CWF19L1, GRIA2, METTL3, GATD3B, LIN37, PLXNA2,
EEF1A1, SERTAD3, RARG, EYA3, UGT2B7, AURKB, MRPS28, HES5, C1orf232, OMP, RERG, MAP3K10, GAL3ST1, KDM7A, SMIM30, STUM, C1S, FAT2, BCAS3, LRRC75B, ALG13, SIDT1, PLA2G2C, CRISP3, PKM,
LPAR6, SLC35A2, PIM3, ZNF337, SGSM2, HCAR2, C14orf132, RDH5, CALB2, PDZD8, HINT2, MRPS11, ASAP2, SLC22A15, SPTSSA, C14orf180, EIF4E3, TMEM145, GNB2, TBL1X, KLHL27, MRAS, AIG1, IGKC, RRP12,
PRMT3, B3GALT2, RAB15, TBX4, ACAA2, OR7G1, RTL10, MSH2, MTO1, NT5DC1, PPP1R3E, G3BP1, CNTN4, SPCS3, ZZEF1, FSBP, CD300LF, PPP1R3C, MFF, QARS1, C15orf40, ZNF423, BDNF, FNTB, ACADSB,
AMIGO3, OR56B4, ZSWIM5, APOA1, ZNF114, UBE2H, PCDHGB7, E2F6, SPATA31F3, RBKS, ZNF563, TRIR, ETV7, GUCA2B, ELFN1, STIM2, SIGLEC11, C1QTNF1, RORA, SDE2, ATG14, HEPH, ENDOV, DAGLB, CALCA,
KIF1A, PLRG1, IL18BP, TEX50, NR2F2, KLK1, ABCB7, PON2, PAX3, DPP10, CCN3, AMN, BOC, ATP6V0E2, TSGA10, FAT3, C17orf113, USP9X, TAFAZZIN, NEIL3, CHRNB2, KLK14, TTC8, ORAI1, KCNK9,
NIPSNAP3A, PJA1, ING3, SPATA12, NPPC, NUCB2, RNF223, C20orf141, TRIM15, SNW1, MED22, HOXB1, HSD17B6, RANBP3, TOM1L1, TERF2, CDH6, R3HDM1, ANKAR, C14orf119, RUNDC1, ZP1, RABL2B, BET1L, TDP2,
APP, HGF, LRRTM2, SMPDL3A, SRSF3, SCML1, ANG, HEATR3, RGS9, GATAD1, CHSY1, ABT1, RND1, ACRBP, IGFBP4, TEAD3, C5orf47, CPN1, AP4B1, NPM3, SLC4A2, KRTAP5-10, PRDM8, ALOX5AP, STX11,
SLC27A3, GRHPR, EIF2S3, PEX26, GRAP2, MARCHF8, BZW1, FEV, GNB1L, LURAP1L, TSBP1, CSMD2, PAPSS1, SPMAP2L, FAM24A, ZNF560, LPGAT1, AMPD3, STYXL2, MUC22, NSUN6, NRL, ICE1, RIOK2, EPC1,
DOK1, ACOX2, EMC9, FUT6, MSRB2, SMIM19, POGK, SEC23IP, KLF1, RIPOR3, S100A1, IFIT1, FGG, TUFT1, GCG, BACE2, DCAF7, EXTL1, EPHX2, CHAC2, DDIT3, DPY30, SHISA8, DDX55, PCGF6,
UNK, ETV3L, METTL18, SGPL1, NAA30, ZNF491, TRAF6, AGAP1, EIF1AD, DUSP11, MYOCD, ZHX3, RSAD1, ITFG1, RAB29, ADD2, CCN5, RALGPS1, NGF, GORASP1, SYNJ2BP-COX16, NME4, IL6ST, TRAPPC6A, NOTUM,
C9, PTGR3, TRERF1, NDUFB2, FOXS1, BARHL1, BCO1, RPL21, NPIPB8, CLTCL1, NOAZFP, FBXL13, RPL5, NOX5, C1orf174, ACSL4, LRRC37B, SYTL4, CREBL2, RNF125, PIK3R1, GMPR, EEF1AKMT4, PCBP3, SLC35B4,
CLSTN2, ZNF17, SPATA18, MISO1, FMO3, CPSF7, IL6R, XRN2, CEP95, TRIP4, SSBP3, MYO16, SACK1A, TMEM198, VAV3, TEX38, HDAC2, MOB1A, VSNL1, SMC5, CAVIN3, DNAJC21, DUSP2, YPEL3, HDAC1,
ESRP1, KANK4, KRTAP5-8, CNTNAP3, AZI2, HMGB2, TMEM18, COL9A3, PLPPR2, F12, TAF13, UQCC3, HIP1R, TLX2, MRTFA, FREM2, DENND4C, ZNF414, NONO, ARHGAP19, POMGNT1, OTUD7A, GNMT, CADM3, CCDC77,
CCZ1, HSD11B2, PPM1N, CAST, SLC39A7, HTR1E, NXF1, IDI2, IL2RB, FHL1, EIF1B, PLA2G4C, RPS6KA2, NLK, SLCO5A1, CLEC2D, SEC61A2, AMDHD2, LRRK2, OSER1, HYKK, RPP38, TMEM35A, CDK9, FLJ20019,
CNKSR2, GRTP1, SLC26A6, USP49, TMTC3, C12orf42, OCIAD2, LRRC8E, PANK2, ACBD4, CGRRF1, MYOG, RNF212B, DPPA4, DNAAF1, ATP6V1B2, CD226, USP39, RRP1B, LAPTM5, ATP6V1G1, MDS2, DELEC1, SLC36A3, CLUL1,
SLC2A10, RBM48, PHC3, DGKB, SIGLEC1, TMTC4, SYBU, CNKSR1, VCPKMT, AAR2, LMO7, GSX2, PITPNC1, HUWE1, SACS, DYNLT2B, NPY, TRAPPC13, OTUD7B, CFI, BAG4, SEPTIN8, KRT13, SHTN1, SLC18A3,
GRB2, MDM4, KIAA0319L, B4GALT5, PLEKHG6, PDLIM3, ALPI, NCR3, LRP5, ZNF670-ZNF695, INO80E, BICC1, FMC1, SMLR1, MSL3, SV2B, IGF2, JPH2, CLIP2, CTSH, CATSPERD, ADCY7, RNASEH1, LY6L, BRICD5,
SLC25A26, RLIM, RAB2A, ATP5F1EP2, DNAJB8, BLTP1, ATG12, COG8, SELENOO, SLC35F5, PIWIL2, TSPAN16, RFPL3, MSMB, RSAD2, CDK4, CDC45, PGLS, BASP1, NAA20, DNAJC5B, OR5B12, EFCAB5, LILRA5, MRPS14,
CITED1, OSBPL11, B4GALNT1, TRAV10, AANAT, SAXO2, CAMKK1, GNE, MCF2L2, SCIMP, POGLUT3, TMT1A, ZNF502, LAPTM4A, N4BP1, FSTL1, CORO1C, CYP46A1, ATP5MC3, NPRL3, FMN1, FBXO10, GID8, ZNF33B, TRAJ32,
DEPP1, ITLN2, TRIM29, PSMD10, GJB4, TGIF2-RAB5IF, VWA3B, WNT2B, MYO3B, CCDC140, CYP26A1, BMAL1, ZNF552, GPATCH2L, SCGB2B2, HSD17B2, SLC51B, KMT5A, AGMAT, GUCY2C, MACO1, ETNK2, TMEM161B, COL9A2, ZNF503,
DBR1, ANP32B, TTL, ENTR1, FRAT2, MATN2, TSEN54, CENPU, ZNF79, TFB2M, LRRC45, MTG2, GABRR1, KBTBD11, GRM5, RUSF1, PRPSAP2, INTS5, USP53, VASP, FGFR3, HEPACAM2, GRK4, SLC18A2, IL17RB,
OR5B21, TCEAL9, PTPN9, FNDC4, ANGPT2, HMGXB3, OSBPL10, RAB10, TTC4, WDR49, HYAL2, CPT1A, COG2, GARS1, BPIFB1, MOSPD2, GTF3C4, MOCS2, POLR2A, MYH3, TMEM50A, TDH, SRGAP3, GIMAP1-GIMAP5, SULT1C4,
SLC16A7, FIBIN, ARPC5, UBQLN4, STMN1, SAT1, TCTA, TDRD10, TMEM205, KLHL3, PLEKHA8, AFAP1L1, OSGIN2, UBR7, ANKRD10, CACNG3, PGM3, CABCOCO1, DBP, CASP10, GPBP1, CCDC183, TRIM41, UBOX5, UTP3,
DLX1, DLAT, C16orf95, CD1E, MEF2C, KIF4A, KLC3, KATNAL2, GRAMD1C, ZNF616, HADHB, VIPR1, FGD1, MAPK1IP1L, UBA5, CES4A, MMEL1, CENPF, HTR3A, CRISPLD2, ZNF671, ABCF1, ENC1, NSG1, AHRR,
PURB, NUP205, MT-CO3, ALDH1A1, NT5DC2, PRR18, ANKRD20A8P, FOXA1, PAPSS2, DLST, MOAP1, GRAMD4, ACD, RFX6, LANCL1, SRD5A1, SNAPC4, MOV10L1, PM20D1, DUSP6, PDP2, CELSR2, VPS13A, BLACE, DNAH8,
HAAO, AJAP1, ADGRG1, USP10, CUL5, SPHK2, RNF32, RPL10, GEMIN4, PCDHAC2, CEACAM3, CDHR5, ALDH5A1, ROS1, RGPD3, KEAP1, IDNK, MEP1A, PPP1R3G, EIF4E2, PTPRF, CYP11A1, STK11IP, EFTUD2, TNFRSF17,
SAT2, BRCC3, DEUP1, SLC24A4, GFPT2, CATIP, ARHGEF10, SERPINC1, PNP, CAV1, PIGB, PDE1C, STYX, CPPED1, KCND2, RNF130, MAP3K21, CINP, SAR1B, CERS5, FOXE3, TBL1Y, GIMAP5, KDF1, ZNF225,
FBXO16, SPSB3, WDHD1, SKA2, DCHS1, TOLLIP, UNC13A, THEM6, EXOC1, ARL2, RESP18, WFDC9, BIK, TMPRSS11F, LHX4, SNRPA1, PRRT3, PTPN20, C8orf76, SMIM12, MAPK8IP1, MAD2L2, IRAG1, EMILIN3, POLR1H,
ANKDD1B, FBXL16, TRUB2, PRR25, ZNF488, IL18R1, LY6H, ZNF572, CST9, OSR1, RPUSD4, BCDIN3D, SPRY3, CPNE7, PLXNA3, SH2D6, SYCP2L, EFCAB6, GET1, C4BPB, LZTS2, CTTNBP2, CCNH, DGKK, ASXL3,
EEFSEC, YTHDF2, ADRA1D, C1orf87, GLT8D1, C20orf144, ATP2B4, UPF3A, FOXO3, P2RY11, CCL20, BTG1, NOL12, IGSF8, TAMM41, KIF2C, DIPK2A, CACHD1, IFT25, TOPBP1, HYDIN, DMRT3, POLB, PSTK, SEPTIN2,
RNF135, RCBTB1, CCDC146, CCDC24, RECQL4, RPS6, YBX2, SCAF4, PNMA2, CSRP2, CCDC148, CFAP73, DPM2, PRDM16, PATZ1, PKHD1L1, PGBD3, SNCAIP, FYN, BLZF1, COMT, TRAJ7, RCL1, ALPP, MED25,
ZMYND19, PTCHD1, TOP6BL, IFFO2, ACVR1C, RAD54L2, FAM168A, NOB1, TACR1, FAU, CCNYL1, PROSER3, HOXC11, ANGPT1, GSAP, DHX37, CLEC14A, PXDC1, ZNF112, IDH3B, YJU2, HOOK2, PINX1, SHOX2, SEMA5B,
FBN3, VPS26C, KIAA2013, P4HB, FAM117A, PLP1, HMGN1, WWC1, IMPDH1, MISP, NELL2, PAN2, NTN4, IK, LIME1, RWDD1, NLGN4Y, GEMIN2, C19orf12, CENPP, OGFOD2, ARHGAP18, SP140L, PTCD3, PZP,
SERP1, LRRC72, FBXO8, UGT1A5, STARD6, PSPC1, RIBC2, ADGRE3, SLC45A3, OTUB1, LCE1F, PPP1R14C, ATP6V0B, IGSF5, BRD1, ZC3H6, EXPH5, MCL1, LIPE, TRGV9, C2orf80, ARPC4, SYTL2, C4orf36, DACT3,
XPNPEP2, FYRD1, CPHXL, IL38, IRX4, RABGAP1, ZNF16, ALKBH8, JMY, CFAP91, GRIN3B, TSC22D1, ACSS1, ENHO, CSTPP1, NUDT17, ARG2, SH2B1, BATF, IRF6, DECR2, PPM1G, STATH, MROH6, ZNF180,
INKA2, TSGA10IP, CCDC66, SLC49A3, RIN2, PTCRA, LRWD1, MTA1, MELK, HLA-DPA1, IDO1, MT1H, C4orf33, SYNDIG1L, IL17REL, B4GALT3, XDH, CWC25, COX5A, HHAT, RAP1GAP2, GCHFR, ZNF570, WDR82, APPL2,
JARID2, SSUH2, MARVELD1, DDX23, BBIP1, WDTC1, GPR137C, TMEM64, HSD17B3, ESYT2, TMCC1, DCP2, AP3M1, BTBD8, P3H1, RAB11B, SLC27A5, HDAC5, LCN8, NDUFV1, CDC42SE2, ZDHHC21, CYP8B1, TGFB2, AMDHD1,
OXR1, STPG4, ABCA10, ABCA4, DOP1B, ANTXRL, SLC2A13, MTHFD1, HBQ1, TSPAN32, NHSL1, RHEX, ARL14EPL, DDX19A, ATP10A, TRGV2, ZCCHC2, KRT85, IL17RE, ADGRG2, TRAPPC10, WDR62, HPR, ATXN7L3B, TSLIG3A,
WFDC5, CFAP206, CANT1, PEX10, CRYBG2, LIN28A, TCL1A, IGF2R, ADRA2A, GDPD1, BUD23, PRDM4, ZRANB2, XKRX, YTHDF1, OVOL3, NAP1L3, FAM162B, CEP70, PLEKHG2, TNNT3, EIF4ENIF1, TMED4, EXOSC9, DOC2A,
EML2, RTCA, RPS15A, CCDC116, ST8SIA2, AIF1, NECTIN4, LLGL1, GDE1, MYH7, DOK7, LRPAP1, VRTN, SPATA2, FERMT3, SLC39A4, TRIM28, CD96, ENO4, MBNL1, SETDB1, SPINT2, NPAP1, SPG21, ZSCAN31,
ECH1, LARP4, PCTP, NLGN4X, CPS1, PHGDH, GINS1, VSIR, ELOC, PHF12, RNF216, DNAI1, CCDC160, SERPINH1, ASAH1, B3GAT3, TAF11, GGT5, OR4D9, SPN, STK10, EIF6, CNIH4, IGLV10-54, TEX48,
DNTT, PRPF19, RCHY1, PRTN3, BORCS7, PDPR, TYW5, UCMA, ESS2, MED17, PRAC2, MKS1, RGPD8, FAM219B, PSME4, TENT5A, PSMG1, STK35, GOT1, MAP3K13, VWA2, DDN, DGUOK, GLI3, ZNF205,
MARS1, MORC2, SCGB2A1, OR2I1, PIGV, ARL6IP5, C11orf42, CDRT4, DUSP5, ADIG, MOSPD1, E2F7, GATC, VAV1, SPTLC2, MTPN, VAMP3, PARVA, LPO, TRMT2B, IKBKB, HAGH, EPB41L2, IPO13, MTCH1,
MRPS34, CTC1, KRTCAP2, DIAPH1, SLC34A1, LMO1, ATP8A2, ADRA1B, UQCC5, PEAR1, JAM3, ATAD2B, ZNF786, SLC6A16, FGF4, LSM14A, MICOS13, PREX2, C6orf136, PLXDC1, ZNF382, ACADL, DISP3, OSTC, NFIX,
PCSK4, PHF20, AUTS2, MEPCE, BTNL3, BTN3A3, MRPL22, DSG2, PYY, ECE2, SIRT2, GOLM1, HSPA13, FBXL19, MLH3, SFR1, KCNH5, HFM1, COLGALT1, IGSF6, TMBIM1, QNG1, PIR, ARL2BP, DLGAP1,
CIRBP, MVB12A, AK8, PSG6, PATL2, GGN, MYL6B, PBX2, LYPD6B, SPACA5, ASTN1, ZNF20, TRBV7-9, PDS5B, PLS1, MIER3, RTP2, NEDD1, DDX49, ZNF234, MAP7, ISLR, GIGYF2, APOC2, ZNF439,
TANGO2, PPP1R17, RNF185, PDE1B, CDC50A, HOPX, TMEM9, ESD, UGT3A1, NCAPH2, TCEAL8, AFAP1, AQP12A, RNASE9, APOF, SERPING1, TBL1XR1, MFSD1, OXNAD1, GLIPR2, PPP1R12C, EPOP, SNAP23, SCRG1, DOCK10,
CCBE1, RUNX3, CPEB2, ATRNL1, RSBN1L, NDUFA5, ANKRD52, TADA3, CEP78, SYCP1, B3GAT1, FBXO22, BTK, PTGR2, KHDC4, CALHM1, VPS37C, TXN, LRTOMT, ANAPC10, RNASE7, PCGF5, SFTPD, HIVEP3, CHRM5,
SHMT2, AQP3, PRPSAP1, GMIP, MMP16, GRIA3, KIF1C, NFATC4, CPED1, TTC6, TNNC1, TIRAP, INSM2, CCDC91, SH3BGRL3, PLPPR3, GLUD1, EDAR, MEF2D, LHFPL4, SLC25A22, TGM6, METRN, FRZB, NR1I2,
DNAJB2, WNK3, SYS1-DBNDD2, P2RX4, USP17L24, VEPH1, SNX25, COX7B, GHITM, RELN, PHF6, SKI, ARSF, SLC38A1, EZH1, IGHG3, QTGAL, ADH6, PTAR1, UPK3BL1, TNFRSF11A, C8orf33, RIT2, ZNF33A, CAMK2N2,
LRP2, PSMB5, ALOX12, LAMA3, TMEM50B, GOT2, SYT17, ZFPM2, RING1, MLC1, ZDHHC19, EHD4, RWDD4, HEPHL1, ADGRD1, POLA1, MYH11, ATP5MK, MBNL2, DAPP1, ZNF236, HNRNPA0, C8G, BPIFA3, CDC42SE1,
TFAP4, BRF2, TMEM209, SRRT, ZDHHC11B, GLB1L2, TUNAR, SPIN1, DUSP13B, GPR35, LTBP1, VRK1, DNAH11, EPB41L3, IGHV1-45, GABRB2, APCDD1, GJA5, TGFBR2, FBXW4, AMER2, CHMP1A, ZNF182, KPNB1, CC2D1B,
TSC1, COASY, ABCD2, GUCA2A, ADRB3, PREPL, VWA5B2, SNRPB, MED21, TSPAN6, DMTF1, POFUT4, HTRA2, BBC3, ALG6, GEMIN7, H2BC13, SUMO3, CACNG4, KIF18A, PTK2B, LCOR, NCAPG, EHBP1L1, NBEAL1,
DYRK4, URB2, PPME1, ZNF99, DENND5A, ZKSCAN3, SCAND1, ZFP14, NAA60, SLC7A3, ESAM, SMARCD3, BARX1, BRD7, SCLY, SNX2, DGKQ, KLF6, IFITM5, MAP1LC3B, EFCAB13, FLNA, ZNF566, DPH2, EIF4E,
PPP4R4, NFU1, ECHDC3, FASTKD3, BEND7, HYAL4, FBXO42, C14orf39, CRTAC1, BEGAIN, C9orf43, ANO9, ELN, HARS2, NCBP2AS2, PPP2CA, MIS18A, SPATA17, MMAB, SYT1, TTLL4, NDC1, RBM47, COPA, REPS2,
IGBP1, IRAK2, STT3B, A1CF, TES, NEIL1, SCMH1, C11orf24, SLC3A1, ZNF783, TCEAL3, ADA2, NUDT4B, BICD2, ARHGEF15, RNF126, INO80, SLC25A43, ZNF106, POLR2L, TGOLN2, PSMD4, ASCL2, ACTL6A, ZBTB42,
TRPV1, CPSF3, RPGR, DPH3, MAGEF1, ZNF580, GTF2H5, BTBD10, PLA2G4F, RTN2, ZCCHC8, ZNF541, MON1B, CERT1, SLC18B1, SRP72, C1QTNF3-AMACR, PKIB, RBM15B, ASIC3, CHM, SEMA3D, S1PR1, PNPLA6, ARFRP1,
PAQR8, RFX5, EFCAB3, DEDD, APH1B, CFP, PDF, EIPR1, ARPP19, TXNL4A, DEPDC1B, LPCAT1, SEMA3E, ZFAND3, FRS2, RMND5B, DPT, PELI1, ELOVL7, PARP10, RASSF10, SYP, NPNT, MAZ, CCSER2,
TDP1, MIOX, SHISA3, PHYKPL, GPR63, RPL38, NCR2, KMT2A, P2RY8, SAAL1, HELB, ZNF407, CGB3, E2F5, ZMAT5, SYCP2, FGF17, WNT7A, DEGS2, NAE1, CEP250, CACNG6, PTRH1, DUSP4, AKAP9,
RIMS3, ANKRD28, HOXC12, EXOC6, RPL13A, PLP2, MELTF, AFF2, UCHL3, ATXN7L1, SMAP1, BCL2L13, PSMB2, CCDC182, FA2H, IPCEF1, BRD3OS, TMLHE, PARVG, HS3ST1, BMP2K, CDK11A, CLP1, HMBOX1, RWDD2A,
BAK1, RINL, NINL, TRMT10A, COA8, KRTAP2-4, TNFRSF9, FARSB, CCDC144NL, HDAC3, LCT, PCDHGA3, KCNC1, CEMP1, KIAA1210, DDX17, CNOT6L, RBX1, HOGA1, LIPH, RBM45, RAB34, BHLHA15, PCDHGA12, VGLL2,
EPHB3, MRPL24, CEP55, TM7SF2, PTMS, RETSAT, SRPRB, HIRA, CDC42EP1, FERMT1, SNRPD2, CD70, FJX1, NPAS3, ZNF799, SRD5A3, SLX4, PPAN, CARTPT, NOL4, DDHD2, SP4, RAG1, DCTN1, ABCA2,
FIMP1, ITGA11, CCDC38, CRYAB, KDELR1, NUP188, TAP2, PTPN22, ACOX1, ACADS, ALKAL2, CRYZ, APLP1, H2BC12, TSPYL5, CCDC186, UBA7, VPS28, SMKR1, VPS16, CPEB1, FADS6, RAB3GAP2, PICK1, CRIP2,
OBP2B, DNAJC5, CRABP1, TAP1, TMEM43, PGAM1, SERGEF, CWC27, SCRN1, TAF1D, FOXM1, ZIK1, JHY, USP3, USP16, TEDC1, PRKCQ, HSPB8, MED18, UBTF, ZNF777, NUP88, CD2BP2, ACOT1, ARL8A,
STRN, ACBD3, ZFAND2B, NASP, CPLANE1, C1QTNF12, SHISA6, MRLN, LEPR, TRDV2, FXYD5, TATDN1, FCHO2, MORN3, PLCXD1, JADE1, PMPCA, NDST1, CTCFL, ABHD4, NIPSNAP3B, MAPK8IP2, CHAF1A, PSEN2, MRPL11,
POLQ, FOXRED2, RECQL5, COL1A1, EEIG1, ASGR1, IGLV11-55, KRT80, RAC1, ZNF521, SOX5, MTF1, EDARADD, ELP5, TRBJ2-2, RHCE, NDUFA12, F8, SPATA1, NDUFB3, DENND1A, VPS50, RNASEK-C17orf49, CYB561D1, TNFRSF13B,
ACTR3C, HEXD, MTRNR2L8, GSTM5, NMU, SAP130, EIF2S2, POLR2J, F11R, LYAR, MARCHF11, DKK3, STAG2, ATP6V1C2, CYP2D6, ELAVL4, LSP1, CROT, CUZD1, KRT3, METTL8, SYK, ZNF510, TRIM47, KLF17,
TFAP2C, ZFTRAF1, DRC11, GAS7, CEP83, ADAMTS19, PTBP1, WASF1, CREB3L1, SLC13A4, HELQ, BCKDHA, ZFP82, HGFAC, GATA5, IFT52, CXCR5, TMEM273, DARS2, MOGS, PLPBP, TRAJ43, SUFU, ZNF442, SLC5A1,
MIER1, CUTA, FYB2, H1-4, ARPC1A, RIPK3, GPR37L1, EVI2A, SEC13, NR1H4, RALYL, CT55, KCMF1, EARS2, ADAMTSL5, CCDC121, SLC2A2, NLE1, SRARP, RAB27B, LAMC2, NTM, CCNI, LGALS9C, RARRES1,
WHR1, CBX1, MYO9A, NAA40, GRM7, PDE9A, PPM1B, SGCD, ADAR, SAMD4A, SLC41A1, PRDM12, NSUN7, ABITRAM, ABHD13, ELF3, TSKS, SLC60A1, ZBTB1, MRPS18B, ASB4, ARL4A, CCDC30, SEC63, RNF4,
KRTAP19-1, TBC1D30, PKD2, ZNF880, CCSER1, DNAJC6, TAF5L, ERCC1, TNFSF9, BNIP3L, FTL, TMEM117, RNF25, VPS29, HSD17B1, FAM53A, DZANK1, ABHD10, ARHGAP27, KHDRBS3, DNAJC18, ZNF7, NSMCE1, PCDHGB2, PLCG1,
ANKRD29, BAG5, PXYLP1, ZNF805, ZBED6, KANSL1L, TBC1D8B, MRFAP1L1, CTRB2, SEPTIN1, TAF1C, BCS1L, PRADC1, SRSF12, RNF144A, CYP2C9, MLX, LIPT2, HHEX, ACAD8, DAPK3, MYCBPAP, PIAS4, NUDT7, SLITRK5,
PYGM, TMED3, CDC20, PSAT1, POLR2B, RASSF6, AP2B1, AP3S1, TSR3, C17orf58, HSBP1, OR51Q1, TALDO1, CCDC40, TRIM71, GRM8, HNRNPH3, NEB, ITGB2, PIP5K1C, DSG1, RBL2, ZNRF2, FRAS1, LRRC58,
PAQR3, GPHN, APOA5, PES1, GALK2, ERBIN, OTOP2, AQP5, DYNLT1, SCAMP2, ZNF625, NLGN1, CCDC57, WAC, OSGEP, TDRD9, CTNS, CCRL2, C9orf152, TRBV14, BRIP1, YJU2B, KLKB1, ESR2, TRIM68,
PLEC, PEG3, ANKHD1-EIF4EBP3, LYZL6, MRPS5, PTPRO, GTPBP6, LRRC8D, INPP5B, SLC4A8, RAB9B, RTN1, VSIG2, ZNF296, COQ2, SOX9, OVOL1, MTURN, LYRM9, C11orf96, SPINDOC, HDAC9, COLEC11, CCT7, TRAJ24,
KDM4D, HCCS, EMC1, GCAT, MAPKBP1, TMEM25, ZNF263, FGFBP3, CES1, MCM6, ZNF260, SLC15A1, SOD2, COX8A, DDA1, CACTIN, ARHGAP22, PLCH2, ASXL2, LINC02218, DEXI, HDIP1, KRTAP12-3, IFRD1, TCN2,
ZNF814, IMPACT, OXSR1, UQCR10, MKI67, ZNF787, CHPF, ABCB10, TTLL8, MGAT3, CDKL4, PHACTR3, DMAP1, TUSC2, TRHDE, SMIM9, HTRA4, NDUFB9, CIROP, RHOQ, TAB3, CFAP53, ITPRIPL1, CXCL3, RLN3,
TMEM131, MED23, PTPN3, MRS2, OBSL1, C6orf132, NR2E1, BANP, SERINC1, SOX4, EXOC5, GOLGA6A, FYCO1, NFASC, TLR7, CYGB, CYP4F2, ABHD16A, JAG2, ST3GAL5, IGLV3-32, LBX2, RIPK4, PPP1R10, ZNF691,
OIT3, TFDP2, NPAS2, WBP1, ATP4A, PRX, FAM117B, MGAT2, LLPH, ZNF321P, SNORC, ATP5MG, DUSP14, PEF1, MYO6, HASPIN, ATP5ME, CERS2, IFNGR1, CFDP1, CD248, KRTAP9-6, FBH1, TPO, FTSJ1,
FGF8, PTRH2, EIF4E1B, NIT1, TPRA1, COPG2, SRRM5, PRR35, TRDV3, GNAI3, ZNF737, MAGI2, LYVE1, GTF2H3, ZC3H18, TFIP11, PALM, SLIT1, MAN2A2, LMO4, OSBPL2, THAP1, TIMM50, TRPC4, SLC12A7,
TRIM9, PRLR, CAMP, RGMA, CCDC25, S100A9, STARD8, OSBPL1A, LEMD2, TTC16, CYP2S1, PHF2, APOO, ACSBG1, PRICKLE4, STX1A, KGD4, RARB, ZBTB43, RNF19B, WASL, EDNRB, RFX7, VAMP1, PBX3,
HES7, ATF3, PCCB, PBDC1, RABIF, USP42, MEIKIN, SLC9B2, TBC1D7, NPFF, FNDC3A, WFDC1, PRSS45P, CAND1, CTSE, ACSL3, TRBC1, FAM241B, C19orf48P, SLC10A2, LYPLAL1, CALD1, ULK1, ZDHHC24, RIN1,
STK38L, TBC1D15, CREB3L2, SLC7A6, EMP2, OXER1, HOXA2, ARIH1, KIF22, ZGPAT, WASF3, PSMG4, MARK4, PRMT6, WTIP, ADGRB2, UBL4A, SYT11, PPP2R2D, DES, ALG12, DNAJC30, GNL1, ELOB, PIGK,
SLC9A9, RNF141, FAM170B, YTHDF3, PPRC1, PRMT2IP, TUBG1, INIP, ANO3, DEPTOR, INTS1, MESP2, HPS3, FHIP1A, BCL2L2, SYVN1, PEBP1, CHST2, WFIKKN2, NISCH, TNS1, TRAV13-1, PNO1, BZW2, TENT4B,
HNRNPR, RMND1, IPO8, VLDLR, DICER1, SLIT3, GAL3ST4, TRBV6-4, SINHCAF, SUOX, APC, CCR1, SUPT7L, CGGBP1, GTF3C1, ARSD, GGA1, MEOX1, RSPH9, FANCE, PLSCR3, ARFGAP3, CEACAM5, RABL3, GADD45G,
SETSIP, ARMC5, LAMC1, CSRNP1, ZC3H12C, ZCCHC10, GPHRB, AKTIP, GALNT11, ACOT2, MTRF1, SGPP2, PPP1R14D, TM4SF1, MXD4, TCEAL4, ILRUN, TNFSF10, ATP6V0C, BTAF1, PPP1R15A, FAM171A2, CALHM6, PCBP4, IQANK1,
ASCC2, GUCA1A, NECAP1, AHSA2P, CCDC28A-AS1, PAK3, AMPD2, CAB39L, MAT2B, ZNF398, EFNA2, TTYH1, IL12RB1, STOM, BLM, RARA, GPR143, KCNK2, DYNC1I1, NHP2, VTA1, GRIK5, TANC2, MND1, PYGO1,
EYA2, MRM3, RANBP10, VPS26A, MAPK12, MRPL30, SBSPON, ECHDC1, IRF2BP2, TESC, FAF2, VSIG10L, ATP13A5, SMARCA5, TENT5C, PCDH17, STX8, LAMB4, MFSD12, NUP155, ADAM33, KRAS, PTPN5, SGTA, GJD3,
ZNF709, AAMP, CNTFR, ADGRF1, COMMD6, KRTAP4-6, CAMLG, CD99L2, SLC22A17, ABCG5, QSOX1, ZSCAN25, ERCC3, PSAPL1, OCRL, SPAM1, C1QBP, ELAVL3, MYNN, B4GALNT4, SRP54, XTBD1, MSS51, PTGER4, FMNL1,
KRTAP9-2, FSD1L, POLH, SERHL2, WNT10B, STMND1, HAS2, FLNC, KCNK3, GHR, PPM1E, SEC61A1, RAB6B, ATXN3, IL22RA1, GSTM1, DCAF16, SSH1, TMEM210, FGF11, MS4A14, HOXA10, HSD17B10, FAM219A, YARS1,
SOX3, CCNI2, DEPDC5, NR3C2, MADD, MS4A13, GLB1L3, CIMAP3, LDLRAP1, SENP7, BLCAP, CEP164, SLC8A3, H2AC11, RILP, SYNGR2, AGR2, DCC, CCNY, MINAR2, SMARCD1, RBAK-RBAKDN, ADAM28, MRPL49, HNRNPH1,
CIB3, TENT5B, METTL23, ZFP41, KLRC2, SPATS2L, POU6F1, COX8C, TGFA, ZNF285, NDFIP1, ACHE, TWF2, CCDC17, GAS2L3, INHBB, RBCK1, SIMC1, PEBP4, CDYL, SCN7A, THRSP, RPS6KA1, LARS1, NAT2,
PRDM5, ARMH1, ISLR2, SLIT2, EEF1G, OTUB2, EPHA7, TRMT6, CLYBL, SLAIN1, ENGASE, SLPI, SWSAP1, DMKN, INSYN2B, TYW1, INSL3, VILL, KRT20, DPYSL4, ERCC6, DCLK1, PPM1M, KLF13, SIM1,
CDH15, ENTREP3, NDUFC2, RTKN, MEIOC, CRYM, CCDC169, TAF2, BRPF1, AP4E1, ZNF660, ATP6V1D, PDE4D, FOXQ1, LARGE1, SMIM26, MORC1, TRBJ2-4, MRI1, RPS11, TDRD12, BATF2, PLAAT2, CDKN2D, MLH1,
USP45, PHF24, PSMB6, OCLN, INSL6, CFAP57, TMEM94, NUDCD1, SHPK, SMAD9, RIMKLA, MTRR, FAM209A, TM2D3, SYNE1, SLC35G1, ELAPOR2, CYP4F22, CA1, CD164, CALCB, PACSIN2, ANO1, WSB2, ANKRD34B,
AKR1C2, HSD11B1, ACOX3, SCRN2, LDHC, DSTN, PPID, TMEM231, BPGM, SMARCA2, SUCLG1, RPSA, MMP2, DOK6, BAX, HS1BP3, TLCD4, MFRP, DAPK2, SPATA6, PSMA8, BCL6, F7, DCBLD1, AFG3L2,
ENTPD4, CCDC74A, FBXO39, ZNF417, ABHD3, MTERF2, TRGV3, FBXW2, SRC, RPS6KB1, ADRA2C, DPY19L1, RPL15, ATXN7L2, SUMO1, ALDH7A1, OLR1, CLEC19A, SALL1, ATP13A4, GPR39, SPICE1, ADAM29, TSLIG2, VSX1,
CLOCK, ABCC9, AIFM3, LMNB1, JPH4, VHL, TRIM24, PCDHAC1, TNFRSF18, DPP9, PDIA2, TXNRD1, GKN2, LBHD2, MTCL2, ARPIN, ADCY8, RACK1, TMEM11, F2R, ELSPBP1, PUM1, PHF10, PIANP, STX10,
P2RX6, KIF5B, YTHDC1, SENP6, LOXL1, FHIP1B, EEA1, REXO4, DRAM1, RNASE6, KLK8, COL9A1, SOCS6, BEND3, PSMB9, PFN4, TMOD3, POU2F3, C14orf93, NCBP3, ZNF283, TRIML2, ACOT11, SMIM13, RAB33B,
GOLGA1, PDLIM5, PARD3B, SYNE4, EXO1, FZD5, CFTR, LRRC75A, GOLGA8M, PTCH1, LEAP2, ZNF649, CRB3, SLC2A11, SERPINE1, DPY19L3, SELE, RPL10L, ITPK1, ARMCX6, PTCHD4, C20orf204, CBLB, NBPF14, MRPL48,
C12orf60, MVP, NIFK, KANSL3, TAF3, SNX8, KCNE1, RTRAF, SPDEF, FCSK, STARD5, TOE1, TMEM266, CHML, KPNA3, PGAM2, ATL3, ARSK, PIN1, TNFRSF10B, ACTR1B, TMEM98, EPN2, ZFX, CCDC192,
SIAH2, TMEFF1, RRAS, DNAAF10, TRAV26-1, TAF12, PPTC7, LNPK, MPHOSPH9, WBP2NL, IGSF9, ACSBG2, SLC7A11, ZWILCH, XRCC6, ACADVL, RBFOX3, GSTCD, CLDN5, PDE8A, CD53, PRKAB1, ACTG2, GATA1, ANKRD27,
SUSD2, RCVRN, GUCY1B1, BMP2, CCN2, THBS4, C10orf67, AMIGO1, MEGF8, RGSL1, PDGFC, DIS3L2, PRKCE, BTBD18, SLC38A2, HDHD5, LMBRD1, LOXL4, ZBTB41, ZNF692, FAM237B, KCTD4, SPATC1L, FAM131C, ALDH1L2,
ANKRD13C-DT, IFNLR1, OR8B8, DPM1, SLC2A1, CHRM4, DCUN1D4, LRRC47, TBC1D10B, EXTL2, METTL14, SIX5, RNF207, TLCD5, JAKMIP1, EDN3, RNF40, TGFB1, GOSR1, ZNF90, IRAK4, PABIR2, ADGRG3, PHOX2A, MOB3A,
ACAP2, ZNF718, SNUPN, LINC02693, C1orf216, C3orf62, DRC3, GARNL3, RPLP2, PRDM9, CCNB1IP1, WDR46, VAMP2, KRTAP10-3, PIK3R6, CEP192, FRK, NAIF1, SLC8A1, CCDC102B, TMEM267, FGL1, SMCP, SNRNP27, FARP1,
ADAMTS20, MRPL21, TMEM132C, GREM1, SLC66A2, MPST, AKAIN1, ZBTB26, LCN2, ELOA2, FPR3, STXBP4, CYSLTR1, CAGE1, ERICH4, PITX2, ERBB4, KRTAP3-1, TEX35, CBX2, PTN, TPPP3, PLD3, NKIRAS2, PDE4A,
CES3, RBPMS, KEL, SIRT5, ASB8, HLA-G, RBM28, ENPEP, C1QTNF2, PTGES, ATL1, KCNF1, C1QTNF5, VNN2, TRBV10-1, HIBCH, INVS, DNAAF2, EMC6, GRIK3, SCARF2, KHK, VASN, RAC2, TMTC1,
IGLV4-69, CLCN7, ZNF687, ZBP1, TDRP, NTRK2, KNDC1, ADAMDEC1, NDUFAF6, TMEM182, CALCOCO1, ZKSCAN8, JUNB, ARHGAP23, AMPH, DMPK, UBE2L5, KIT, GALNT15, CAPN8, COX16, C17orf100, TRBJ2-2P, POU3F1, ZNF362,
ZNF280B, KCNIP3, PARP1, PDCD6, CCL8, MASP1, IL15RA, MYRF, TP53INP2, HLTF, PLEKHO1, TMEM121B, IFITM2, PLEKHG5, FAM167B, DVL1, HOXA1, ASB18, CD46, BNC1, ZNF474, KIF9, DLEC1, GPBP1L1, FCF1,
GPR146, PDCD11, TFR2, IGLV1-47, LRP4, ALKBH6, TMEM14B, TMEM79, CITED2, WDR93, PPDPF, COX14, ATPAF2, ZCCHC14, SORBS2, RDH8, SLC25A10, HSD17B14, RNF149, RCC1L, TMEM278, DHX35, GATA2, LEFTY1, PDGFA,
GABRD, SPNS1, SPINK2, PLD6, ANKRD63, VWC2L, CTR9, TM2D2, RCC2, PLAGL1, EIF2AK2, LENG8, EPM2A, UNC119B, GRK6, SH3RF3, CENPS, TCEA3, HPGDS, PCIF1, MGLL, MANSC1, ACTB, PADI1, POLDIP3,
NFKB2, IGKV6-21, UQCRB, SLC52A3, CLCNKB, SH3BP2, CISD2, ATP9A, ZNF385D, SYCE1L, NR1H2, PFAS, RXRG, EIF4EBP3, APCS, URI1, WFDC13, PLIN1, UQCC1, UPF3B, HSD17B13, SDC1, FAM120B, FGA, BTLA,
PCBD1, ARL13B, MUC6, AUP1, LRFN5, TTC21A, FDXACB1, FAM133B, BCORL1, ATP8B4, NCOR1, IL12B, HOATZ, NME7, DCAF4, C5AR1, CHMP2B, OR9G4, SLC9B1, IL9R, FABP7, TEKT3, CNOT1, SELENOH, POGZ,
RBM46, MX1, LYPD3, ATP1A3, IL10RB, SYNPR, EXOC4, CAPN3, RPS4X, GPR52, EIF4G2, RFPL1, ODAD1, CCT2, SRPX2, MYORG, PRXL2A, DIXDC1, VSTM4, MAPRE2, KLRG1, C19orf33, ZBTB38, TRBJ2-6, ITPR1,
PLXNC1, SSR1, BIN2, TMSB4Y, ERCC5, SLC30A1, ZNF358, TONSL, MUS81, SMC3, SDHAF2, ZIC1, RASGRF1, MAGOHB, C2orf78, ANPEP, GLTPD2, ALDOC, SLC39A14, RPP14, GNAT2, BBS2, GPM6A, RAP1GDS1, ZNF317,
SEMA6C, DDX59, HERC2, CNNM4, TRAPPC4, SRM, GNG5, EIF2S1, PTCD1, OPRK1, FAM167A, UBE2C, PNMT, TCF4, FGF18, INPP5F, DCD, ANKRD33B, AZIN2, COX4I1, CLMN, ALOX5, DEAF1, HACE1, RAB20,
NMNAT1, DTX2, CLN8, TAGLN2, CEP290, CTU2, NEK11, CNPY1, PRKX, NIN, LOC441493, GJC2, CPNE2, OR10J3, MGAT4B, ENTHD1, MAGEA10, ATP2B2, STAM2, PCDHA1, CTH, METTL6, PANK4, REC114, IGLV2-8,
CHRNA4, SIPA1L3, CD36, AGBL2, MYO5A, CEP162, UGP2, TRPA1, PLEKHA1, PHLDB3, STAT5B, MAPDA, ISM1, NME3, TMSB10, MCAT, SLITRK4, FGF19, FPR1, ING1, FARSA, INO80D, ABI3BP, BAALC, LYST,
ADNP2, CDCA3, SNX29, TREML4, SLC10A1, FASN, C3orf70, UPK3B, MGAT4D, FAM120A, SNRPD3, MRPL9, TMEM184C, COX17, RASD1, WSCD1, UTP14A, SPOCK2, CNN3, DPH1, MED4, CYBA, ULK2, FOXN1, NSUN3,
SLC35A4, GPR82, MRPS30, SPA17, SLC7A1, TBC1D9, HNRNPUL2-BSCL2, MARCHF5, RASAL1, INTS12, ALKBH7, GGPS1, SLC14A1, C6orf163, PIGY, ZFP36, HAPLN3, AURKAIP1, AGPAT2, TIGIT, RAB11FIP1, TMEM219, LIMD1, AMIGO2, OTULINL,
U2AF1L4, DMRTC2, TP53RK, LPAR2, NSMCE4A, IL20, NKX6-3, ASMTL, NXPE3, RITA1, ZSCAN16, ZNF607, LRRD1, MUC7, FBXO3, C5orf52, CFAP221, FXYD2, MISFA, RNFT2, FADD, WWOX, UVSSA, PIGU, ADAM15,
KMT2C, ZIC3, AGO4, HSPBAP1, CYP4F3, CPN2, S100A10, PPP1R3B, GRIN2C, GLUD2, GIMAP6, DSP, PRKN, RAB8B, KLRC1, RELL1, DRD1, PRSS36, ZNF84, TBC1D19, NPAS1, SLC29A4, AAAS, CGB2, SH2D4B,
GSPT1, MYO5C, FOXJ1, RHOBTB3, F2RL3, ENTPD5, NIPAL4, PDCD5, LSM4, SNTB2, RNF114, PANX1, ONECUT2, GPSM2, SHKBP1, GBA2, DTYMK, FOS, DDAH2, MRPS23, LONP1, ZNF35, RAB5C, IGKV3-7, MTRES1,
QPRT, PIK3R5, TSPAN14, VPS54, THSD7A, MYBPHL, POC5, CNOT8, LRRC10, TP53INP1, ZSCAN21, TPD52L1, CYP4A11, IFITM3, SIRPB2, ZBTB47, NUBP2, NACAD, PCDHB3, EEIG2, IL23R, GZMA, FAM114A2, SLC9A4, MTERF3,
MYL11, TNF, SEL1L2, PNPLA7, CALM3, MAP3K19, TNFSF13B, FCGR3A, GDPD4, MRPL14, TNFSF13, ZNF511, RMDN3, LRMDA, TRIM3, UBLCP1, NETO1, CCNG2, CCDC107, CSTF2, MRPL18, SF3A2, H2AX, SLC17A8, SIGMAR1,
SUMF1, BCL2L1, SERPINB1, DCP1A, SMIM14, LOC112694756, PPY, SPARC, CKS1B, ETF1, TMEM177, MLF2, SAMD9, DDX28, PDSS1, SETBP1, TCERG1L, MAP6D1, KLK11, TCN1, FUT9, CDC6, TRMT13, WNT8A, BIN3,
TLCD3A, LRP11, NDUFB8, DHX9, RCOR1, NLRC3, EFNA1, MOBP, TNKS2, CHST9, HSF5, CD1C, MECP2, HEATR5B, GPBAR1, PLCH1, CLTA, PPDPFL, MPG, CDH8, TRAFD1, JAK1, ARHGAP6, TBC1D9B, GP2,
SEC23A, B3GALT4, ASPA, ZNF540, MRPS18C, PRRC2B, PSMD12, SMAD1, ELAPOR1, EHMT2, POMZP3, SNX32, SNCA, AKAP12, IFIH1, HPSE, CORO2A, UBQLN2, CCPG1, TBPL1, ZBTB4, PAK1, CARHSP1, FGF10, PRICKLE2,
NOMO2, TMEM255B, ELK4, EDNRA, RANBP3L, CIAPIN1, CFD, RAPH1, KIAA1143, NACA, TRAPPC3, MMP8, PCDHGB4, ADAT3, MPP2, FOXJ2, UNC119, RNF6, SLC16A6, DDX52, DNMBP, ECI1, TRAJ31, OIP5, MCRIP2,
RFC4, HINT3, ZNF445, PLEKHA3, EBI3, CACNA1H, TLDC2, SORBS3, AP4S1, GTF2I, RALGAPB, IL10, OTC, DNAJA1, WDR36, LRRC74A, AMMECR1L, C1QB, MAGED2, ABCC1, IGLV3-22, GNL3L, IL4I1, LDAF1, ZNF284,
RAPGEF6, TSPAN2, HSPA14, MCUB, TMEM203, POU2AF1, LBR, CCNT2, MRM2, PDLIM1, TMEM181, COL7A1, NTMT2, TOR4A, USP35, ZNF142, GTPBP1, MTUS1, NRF1, CLK2, CILK1, ENDOG, GUCD1, ASPSCR1, ZNF253
